Organism: Homo sapiens
Source: Harmonizome dataset TISSUES Text-mining Tissue Protein Expression Evidence Scores
Set type: tissue
Association: protein-tissue associations from automated text-mining of biomedical literature
Measurement: association by text-mining

Genes (145):
CDC42EP2, LRRN1, ISM1, BMP4, FOXM1, CHRD, MNX1, LHX1, ZNF84, DAAM1, NKX3-2, OTX2, EOMES, DHRS3, FOXK2, NOG, ECM1, FGF1, SPRY1, ADA2, DPPA4, DPPA2, FOXO6, HMX3, ENOX1,
DYNC1LI1, NOTCH1, MMP21, FOXK1, ALX1, YWHAE, UNCX, IQGAP2, SCPEP1, MSC, BMP2, TBX15, BEST2, ACVR1B, LHX3, WNT1, TGFB1, NANOS2, QRSL1, MARK3, LDLRAD4, ZNF85, FOXL1, SIX3, WNT11,
FN1, FMN1, MT-ATP8, RALB, HOXB9, GCAT, MECOM, FZD5, TBX6, KLF10, RALGDS, OPN3, MYOCD, ADAM19, BAIAP2, MYOD1, AKAP12, CGN, DDX4, TCEA1, LHX6, CNBP, WNT6, ACTC1, FZD7,
WNT3, EVL, LST1, PCDH8, GATM, MTSS1, ENTPD5, MYF5, FGF8, TBX2, PCDH11Y, LHX2, PCDH11X, MAPKAPK2, CPEB1, BEST1, CRLF1, SGPL1, IQGAP1, SOX3, FOXO4, FGF3, ITGA3, SLC3A2, DLL1,
NDRG1, GATA4, PBX1, SIX1, HEY1, PAX2, FRZB, FOXO3, ARF6, TMEM11, FOXG1, SOX2, HOXA9, SOX17, HNF4A, FGF9, PITX2, AXIN1, CTNND1, ETV4, EPHB3, CDC42, RALA, SRC, EPHA4,
TPM1, ZKSCAN7, MYEF2, JUP, PFN1, EFNB2, SLC17A5, LPL, MSX1, NOTCH2NLA, CALM3, NOTCH2, ITGB1, ITGA5, FST, RARG, CREBBP, WNT5A, SMAD2, ILK

Set: archenteron
The cavity of a gastrula forming a primitive gut. (BRENDA Tissue and Enzyme Source Ontology, BTO_0001696)
